HNF1A (HNF1 homeobox A)
Homo sapiens, ChEA3 tissue library, prostate

Content: genes co-expressed with the factor in samples of this tissue

Co-expressed genes (300):
PBLD, PRSS41, A1CF, PON1, C5, MUC13, GRM8, HABP2, AC010091.1, RP11-407N17.3, ZNF716, CPN1, HNF4G, GABRB1, TM4SF5, MIA2, VIL1, RALGPS2, RP3-422G23.4, CGB2, AKR1C4, ASB9, RP11-402P6.15, SSX2B, VWA5B2,
SSX3, TMT1B, HGF, SSX2, GUCY1A2, BMP6P1, SGCZ, GRIN2D, SV2A, TDRD9, JAKMIP2, FEM1AP2, GUCY2D, DDX43P3, HSPD1P18, SPINK1, SULT2A1, RBMY1B, FAM111B, ANKRD26P1, AK7, SLC27A3, SMC1B, RBMY2EP, MAGEA4,
FEM1AP1, IGLVI-56, RDH5, CGN, NKX2-5, PEG10, CCND1, SLITRK6, RP11-1E11.1, GABRA1, JPH3, ELMOD1, RPS27P29, AF277315.13, MFSD6L, MAGEL2, WNT9B, CTAG1A, ZNF724, IQSEC2, TM6SF2, C2CD5, GABRB2, TMT1A, DPPA5,
SLC17A7, ALDH5A1, RP11-229P13.2, AL360294.1, GFY, TPTE, CTAG1B, PRSS21, SUSD2, ALG10B, AC009977.1, EZHIP, RIMS3, KCNE1, PPY2P, RP11-644F5.10, RP4-725G10.4, SGK2, PCDHA13, AC104073.1, ADGRB1, HBE1, CTDSPL, PCDHB16, AC255093.2,
SNX27, SMPDL3A, CLRN3, AMBP, AVPR1A, MS4A10, ABCC2, CHRNE, SSX9P, GDF5-AS1, ZNF729, ZBTB10, CYP3A43, TLX2, ZNF681, CRX, RIT1, ALDH3A2, ACY3, SYCP1, RP11-77H9.1, TMPRSS12, WDR17, NYAP2, CILP2,
DBX2, RP11-334A14.2, CGB1, CLLU1, BAIAP2L2, SLC5A5, CTD-3187F8.6, ARNT, SSX6P, AKAP9, LHX9, AC005307.3, GPR35, TMCO2, ZNF98, TM4SF20, AL365181.1, CTD-2547L16.3, ALB, PNMA8A, LYSMD1, TLCD3B, CYP2C8, SCN1A, PRLR,
RP11-561N12.2, KRT17P7, IGLVV-58, MYRF, GAS2, RP11-648O15.1, AL365202.1, GPR37, AACS, KRT17P5, RASA4, HCN3, APLN, DOCK8-AS1, WBP2NL, PTP4A1, MEIOC, CAMK2D, FCRL1, RP11-58E21.1, ATP1B1P1, NHERF4, CELF3, EPHA3, CTAG2,
RP1-21O18.3, SRGAP2B, RBMY1D, CA14, SOCS2P2, TSPAN8, RP5-849H19.2, RP4-728D4.3, POU5F1P4, ANKRD33, RGS2, RP11-124D2.7, SUOX, CFAP52, ACE, OR51B4, UCP1, ZNF676, ZFP30, POU4F2, CTC-539A10.7, MSI1, ADSS1, ZNF492, PCDHB17P,
AC131263.1, RP11-746P2.3, PAPSS1, DCC, TPR, LL22NC03-30E12.13, RP11-763B22.7, PTH2, DRC7, VRTN, ARHGEF11, FABP2, BNIP3P30, ZNF723, LRRC71, C2CD4D, GATAD2B, RP11-216N14.5, RPRD2, RP11-841C19.1, CDKN1B, RP11-603J24.7, SLC47A1, ZNF619, RP11-680E19.1,
SSTR1, SETDB1, IRX5, IGHVII-78-1, CEP83, CCKBR, HYCC2, CTB-60B18.6, HSPD1P6, CEP97, BAZ2A, RP11-483G21.3, NUCKS1, TTC24, VSIG8, FOXO1B, SNTN, ZNF687, NLRP12, FAM171B, UBE2D3P3, RP11-1166P10.6, KIF19, ACBD5, DOK6,
IDO2, RP11-759F5.1, DNAH10OS, AC005086.2, UBE2L5, RHOT1P1, AC243756.1, NOS1AP, H2BC20P, ABCB10, AIM2, PCDHB11, HSPE1P14, TEX35, DBIL5P2, PTMAP5, CCSAP, PGA3, ANGEL2, RP11-346I3.2, BRI3BPP1, C1orf56, RENBP, PRAP1, AC242988.1,
PCDHA8, RP11-430H12.2, CSRNP2, EEIG2, AC010141.8, CHD1L, C8B, RP11-101O6.2, GAPDHP32, VPS45, TCL1A, KIFAP3, SKIDA1, FADS6, RP11-175P13.3, CHRNB2, RIBC2, CFAP221, C1orf226, RPL39P6, FCRL3, GXYLT1, DHTKD1, SH2D2A, LRRC36
